# abnormal submandibular duct morphology

Organism: Mus musculus
Source: Mouse Genome Informatics, Mammalian Phenotype annotations of single-gene genotypes

any structural anomaly of the duct of the submadibular gland that opens at the sublingual papilla near the frenulum of the tongue

Genes whose perturbation gives this phenotype (4):
- Ece1 (endothelin converting enzyme 1): Ece1<tm1Reh>/Ece1<tm1Reh> PMID:9449665
- Fgf10 (fibroblast growth factor 10): Fgf10<tm1Ska>/Fgf10<+> PMID:15972105
- Fgfr2 (fibroblast growth factor receptor 2): Fgfr2<tm1.1Dsn>/Fgfr2<+> PMID:15972105
- Prdm16 (PR domain containing 16): Prdm16<csp1>/Prdm16<csp1> PMID:20007998

Identifier: MP:0009525
Synonyms: abnormal submaxillary duct morphology; abnormal Wharton duct morphology; abnormal Wharton's duct morphology
Parent terms: is a abnormal submandibular gland morphology; is a abnormal salivary gland duct morphology
